Compound: LEVOPROPOXYPHENE
Species: Homo sapiens
Database: Probes & Drugs

Targets (6):
- KCNH2 (potassium voltage-gated channel subfamily H member 2): biochemical pActivity 5.56
- CYP3A4 (cytochrome P450 family 3 subfamily A member 4): biochemical pActivity 5.3
- MRGPRX2 (MAS related GPR family member X2): cellular pActivity 4.66
- LMNA (lamin A/C): biochemical pActivity 5.05
- CYP2D6 (cytochrome P450 family 2 subfamily D member 6 (gene/pseudogene)): biochemical pActivity 5.1
- OPRM1 (opioid receptor mu 1): modulator
